Organism: Brugia malayi
Source: WormBase development annotations

Genes expressed at this stage (1):
- Bma-dpy-18.2 (Uncharacterized protein): WBPaper00005678

Life stage: Brugia microfilaria
An early stage in the life cycle of Brugia species, which develops from the egg and precedes the L1 stage.
Identifier: WBls:0000665
Synonyms: Brugia MF; microfilaria Bma
Parent terms: is a occurrent; is a microfilaria; part of Brugia larval stage
